Organism: Homo sapiens
Source: Harmonizome dataset CCLE Cell Line Gene CNV Profiles
Set type: cell line
Association: gene-cell line associations by copy number variation of gene across cell lines
Measurement: copy number variation by microarray

High copy number (516):
OBSCN, NEFH, CNTNAP5, NBPF9, KRT85, HOPX, WASL, HYAL6P, HYAL4, NDUFA5, IQUB, LMOD2, ASB15, POT1, TAS2R16, RNF133, RNF148, BIN1, TMEM229A, SPAM1, LOC154872, GPR37, SLC13A1, EIF3IP1, FEZF1,
FEZF1-AS1, AASS, PTPRZ1, NOBOX, UPK3BL1, POLR2J2, CADPS2, TPK1, OR2A5, WNT16, AHCYL2, LRRN3, ING3, TSPAN12, OR2A25, OR2A2, OR2A12, OR2A14, WDR91, TMEM140, CYREN, STRA8, AGK, TNPO3, TPI1P2,
MIR490, STMP1, FAM180A, SLC13A4, NUP205, ZC3HAV1L, KIAA1549, CHRM2, LOC349160, CNOT4, ZC3HAV1, MTPN, LUZP6, SMO, TSPAN33, LOC407835, OR6B1, OR2F1, DISC1, MIR548F4, CPED1, STRIP2, AGBL3, TMEM168, OR2F2,
FAM3C, FLJ40288, ZNF277, DLD, MIR4468, ORAI2, LRWD1, MIR4467, ALKBH4, POLR2J, MIR5090, PPP1R3A, PRSS37, OR9A4, CLEC5A, TAS2R38, TAS2R4, TAS2R5, TAS2R3, SSBP1, DENND11, WEE2, WEE2-AS1, LOC100130880, CREB3L2,
LOC100289561, LOC728743, LINC00996, ZNF775, RARRES2, REPIN1, CUL1, GIMAP8, GIMAP7, GIMAP4, LRRC61, ZBED10P, SPDYE6, TMEM213, PTN, MIR4285, PRKRIP1, DGKI, ATP6V0A4, SVOPL, GARIN1A, LINC01000, KCP, ATP6V1F, LOC100130705,
GIMAP6, PRSS1, GIMAP1, GIMAP5, GIMAP1-GIMAP5, TMEM176B, TMEM176A, AOC1, IRF5, CALU, OPN1SW, CCDC136, MIR3907, CRYGN, WDR86-AS1, WDR86, GBX1, SYPL1, FLNC, SMARCD3, ABCF2, NUB1, ASB10, CHPF2, MIR671,
KCNH2, CDHR3, ASIC3, ABCB8, GARIN1B, FASTK, TMUB1, LRRC17, CDK5, SLC4A2, GPR85, ATG9B, SMIM30, FBXL13, PLXNA4, NOS3, NAMPT, XRCC2, TSNAX-DISC1, SLC2A4RG, LIME1, BPGM, POLR2J3, AKR1B1, SLC35B4,
SAMTOR, LRGUK, CLEC2L, KLRG2, FMC1, HIPK2, SLC26A3, LAMB1, CBLL1, LAMB4, CCDC71L, TRIM24, EFCAB10, RINT1, LOC100129148, FMC1-LUC7L2, LUC7L2, ATXN7L1, ESR1, IFT56, HBP1, MTRNR2L6, NDUFB2, ADCK2, NDUFB2-AS1,
LOC100630923, DENND2A, PNPLA8, SH2B2, AKR1D1, AGAP3, EZH2, KDM7A-DT, PODXL, MKRN1, RAB19, RHEB, SLC37A3, MRPS33, ACTR3B, LOC93432, MOXD2P, CUX1, CALD1, SMKR1, AKR1B10, AKR1B15, PRKAG2-AS1, MIR335, CEP41,
CPA1, MEST, MESTIT1, SSMEM1, CPA2, CPA5, CPA4, PRKAG2, INSIG1, MYL10, ZBTB46, SRPK2, MIR3666, UBN2, SLC26A4-AS1, DUS4L, PAXIP1-AS2, BCAP29, SLC26A4, FOXP2, COG5, LHFPL3-AS1, KMT2E-AS1, GPR22, KCND2,
CNPY1, PIK3CG, PRKAR2B, EN2, TBXAS1, C7orf33, KDM7A, SCNN1A, IFRD1, LSMEM1, LTBR, LINC02903, DNAJB9, THAP5, PDIA4, ZNF800, TNS2, MIR592, MOGAT3, VGF, SERPINE1, MIR4653, NAT16, AP1S1, PAXIP1-DT,
PAXIP1, HTR5A-AS1, TRIM56, HTR5A, GALNT11, DOCK4, RNF32, RNF32-DT, KLF14, EXOC4, TSGA13, COPG2, MIR153-2, LOC285889, LINC01003, FABP5P3, RASA4, LINC00244, KRABD3, ZNF467, LINC-PINT, SSPOP, GALNTL5, KLHDC10, TMEM209,
PAX4, GCC1, ARF5, FSCN3, SPDYE2, SPDYE2B, MUC12, LINC01004, ANKRD7, METTL2B, LSM8, MNX1-AS1, MNX1, NOM1, MIR182, MIR183, RNA5SP244, MIR96, LMBR1, NRF1, KMT2E, LHFPL3-AS2, ZNF786, ZNF425, ZNF398,
ZNF746, ZNF777, ZNF282, ZNF783, ZNF212, LOC155060, FIS1, CLDN15, PLOD3, ZNHIT1, LOC100506585, UBE2H, GIMAP2, SLC12A9, SRRT, UFSP1, TRIP6, EPHB4, ACHE, PARP12, MKLN1, MIR29B1, MIR29A, SHH, UBE3C,
DNAJB6, ZNF767P, LEP, MIR129-1, IMPDH1, PRRT4, RBM28, MIR593, MUC17, IFT22, PIP, FAM185A, SND1-IT1, HILPDA, MIR595, ATP6V0E2, ATP6V0E2-AS1, CTTNBP2, ZC3HC1, POP7, LINC00689, TMEM178B, MDFIC, LRRC4, ZNF862,
CHCHD3, KMT2C, MIR5707, GIGYF1, GNB2, PILRB, ESYT2, PCOLCE, MOSPD3, ACTL6B, TFR2, LRCH4, SAP25, PCOLCE-AS1, FBXO24, AGFG2, MGC27345, TAS2R40, GSTK1, CASP2, TMEM139, OR6V1, OR6W1P, PUS7, NCAPG2,
CMIP, CAV2, CAV1, SPDYE3, PMS2P1, PRSS58, PSMC2, DNAJC2, CFTR, SPRYD3, ST7-OT3, ST7-AS2, ASZ1, PILRA, MEPCE, TSC22D4, SPACDR, PPP1R35, NYAP1, ZCWPW1, GPC2, WNT2, PVRIG, COPS6, GAL3ST4,
MBLAC1, STAG3, CNPY4, LAMTOR4, TRAPPC14, MIR4658, CASTOR3P, TAF6, AP4M1, MIR106B, MIR93, MCM7, MIR25, TES, SLC26A5, OR9A2, TFEC, TAS2R60, TAS2R41, FAM131B, ZYX, EPHA1, CLCN1, GRM8, EPO,
ZKSCAN1, RELN, RHEX, ZSCAN21, ZNF3, ZAN, VIPR2, ACTR3C, SOFU1, TRPV5, KEL, EPHB6, TRPV6, AZGP1P1, AZGP1, MGC72080, SND1, ATP5MF, CPSF4, ASNS, SEMA3A, BUB1, SEMA3E, ATP5MF-PTCD1, BUD31,
PTCD1, TRIM4, OR2AE1, GJC3, ORC5, CYP3A4, CYP3A43, MIR5692C2, ST7-OT4, ST7-AS1, DPP6, ZNF394, ZKSCAN5, ZNF789, NPTX2, BHLHA15, CAPZA2, LMTK2, DYNC2I1, PDAP1, CYP3A7, CYP3A5, TMEM225B, ZSCAN25, CYP3A7-CYP3A51P,
ZNF655, ZBED8L, FRMPD2B, ST7, ARPC1A, ARPC1B, MGAM, MIR3609, TMEM130, SEMA3D, BRI3, TECPR1, GRM3, ELAPOR2, GTPBP10, CLDN12

Low copy number (693):
SNORD114-26, SNORD114-25, SNORD114-24, SNORD114-22, SNORD114-23, SNORD114-20, SNORD114-21, NALCN-AS1, ADCYAP1R1, SLC6A11, TMC1, LMCD1-AS1, SLC41A2, GUSBP2, MAMDC2, OR4M1, RGS6, OR4K1, OR4K2, ZNF890P, OR11H2, ZNF257, OR4Q3, KAT6B, OR4K5,
LOC283922, GPATCH2, CHD6, CCT6A3P, ABCC6P1, TAF1B, YWHAEP1, ZNF680, LOC641746, ZNF117, ZNF107, ERV3-1, ZNF273, RMND5A, RNF103-CHMP3, ZNF735, ZNF736, ZNF138, GUSBP9, NAIP, STAG3L4, PMS2P4, TRIM16, ZNF92, OR4N2,
LOC100287704, ZNF733P, LINC01005, IFI30, PIK3R2, F2RL3, SIN3B, JUND, MIR3188, MIR3189, LRRC25, GDF15, PGPEP1, LSM4, RPL18A, JAK3, SNORA68, MAP1S, UNC13A, KCNN1, ARRDC2, IL12RB1, MIR1470, WIZ, RASAL3,
PGLYRP2, TEKTL1, CASP14, SLC1A6, OR7C1, OR7A10, OR7A5, OR7A17, ZNF333, OR7C2, MVB12A, BST2, NXNL1, NR2F6, OCEL1, USE1, MRPL34, GTPBP3, DDA1, ANO8, PLVAP, USHBP1, ABHD8, BABAM1, ANKLE1,
PGLS, SLC27A1, CYP4F3, CYP4F22, ZNF727, OR10H5, OR10H3, CYP4F24P, MPV17L2, OR10H4, HAUS8, LINC00661, LINC00905, IQCN, LOC729966, SSBP4, ISYNA1, OR10H1, UCA1, LINC01060, NOTCH3, INSL3, B3GNT3, CHERP, FCHO1,
C19orf44, NIBAN3, CCDC124, SLC5A5, MAST3, MIR639, DNAJB1, OR1I1, TYW1, HOMER3, DDX49, COPE, DNASE2, SYDE1, HACL2, JUNB, RTBDN, RNASEH2A, PRDX2, MAST1, SNORD41, KLF1, SYCE2, GCDH, TRIR,
GET3, BEST2, HOOK2, TMEM221, FAM32A, HSH2D, RAB8A, CIB3, COL22A1, CYP4F8, RAB3A, SMIM7, COMP, PALM3, DCAF15, PODNL1, IL27RA, RLN3, BRME1, CC2D1A, UBA52, TMEM59L, REX1BD, FKBP8, CRLF1,
KXD1, ELL, EPHX3, BRD4, STX10, IER2, TRMT1, LYL1, NACC1, CALR3, COLGALT1, NDUFB7, CLEC17A, TPM4, GIPC1, PTGER1, FBXW9, WDR83, DHPS, MAN2B1, WDR83OS, ADGRE5, DDX39A, GADD45GIP1, RAD23A,
TNPO2, DAND5, FARSA, RFXANK, NR2C2AP, CALR, SUGP2, EPS15L1, NCAN, HAPLN4, TM6SF2, KLF2, TMEM161A, MEF2B, NWD1, KLHL26, CRTC1, RFX1, CPAMD8, ADGRL1, PDE4C, ASF1B, LOC100507373, PRKACA, SAMD1,
LOC113230, MIR181D, MIR23A, NANOS3, MIR23AHG, MIR27A, MIR181C, MIR24-2, C19orf53, YJU2B, MRI1, ZSWIM4, CACNA1A, GDF1, CERS1, BORCS8, BORCS8-MEF2B, FERD3L, TWIST1, SNORA22, CCT6A2P, ADGRE3, ADGRE2, ZNF98, ZNF729,
ZNF492, GOLGA2P9, ZNF676, ZNF564, ZNF791, PKN1, AP1M1, ARMH1, ARMC6, CLEC4G, TMEM38A, CD209, CLEC4GP1, MYO9B, ZNF442, ZNF799, NFIX, GUSB, VKORC1L1, PRPS1L1, ZNF726, LINC00174, TECR, OR10H2, ZNF709,
AKAP8, TSSK6, YJEFN3, NDUFA13, CILP2, SUGP1, LOC493754, SLC25A42, TMEM248, SBDS, FCER2, MCEMP1, TRAPPC5, GTF2IRD1P1, RABGEF1, CLEC4M, PET100, STXBP2, PCP2, RETN, XAB2, UPF1, ZNF433, ZNF763, ZNF491,
ZNF440, MAP7, COXFA4, ASL, CRCP, LOC100128573, HAVCR1P1, ZNF681, INTS15, ZNF853, ZDHHC4, AKAP8L, MAU2, KCTD7, LRR1, RPS29, MGAT2, EVI5L, RPL36AL, DNAAF2, LYPLA2P2, FLJ22184, INTS4P2, ZNF833P, ZNF823,
CAMSAP3, ZNF563, PER3P1, ZNF439, ZNF441, TMEM106B, CCL25, SAXO5, ZNF358, LINC01599, VCPKMT, ARF6, NEMF, KLHDC2, RAC1, KDELR2, FAM220A, GRID2IP, PMS2CL, C1GALT1, ZNF254, USP42, AIMP2, AGR2, AGR3,
AHR, ZNF682, RPSA2, ANKMY2, SOSTDC1, LPAR2, GMIP, PBX4, POLE2, KLHDC1, RPA3, CTXN1, TIMM44, ZNF627, ZNF20, ZNF878, ZNF69, VWDE, MEOX2, ARHGEF18, LINC01588, MCOLN1, PEX11G, LGALS9, MIR4522,
WSB1, ZNF12, EIF2AK1, EIF3G, MIR4322, S1PR2, DNMT1, SNORD105, SNORD105B, P2RY11, SHFL, ELAVL1, LINC00663, ATP13A1, ZNF101, OR2T5, TMX1, LINC00640, ARL4A, L2HGDH, ACP5, LOC441242, ZNF679, LRRC8E, TGFBR3L,
SNAPC2, SOS2, CYP4F11, ZNF625, ZNF44, ZNF788P, ZNF136, ZNF625-ZNF20, PMS2, ZNF724, FERMT2, ZNF700, DAGLB, LOC100131257, ZNF653, FBN3, CNN1, PRKCSH, ECSIT, ELAVL3, ODAD3, ELOF1, RGL3, EPOR, SWSAP1,
CYTH3, ZNF253, RDH8, LRRC72, ZNF443, SLC35E1, ZNF675, MIOS, DMAC2L, CDKL1, SCIN, ZNF91, ZNF728, ABHD12B, PLPPR2, RAB3D, TMEM205, ANGPTL8, PTGDR, PTGER2, ZNF844, TXNDC16, GNPNAT1, YIPF2, TIMM29,
TPST1, TMED1, MIR199A1, TBC1D3P5, MIR1181, ZNF93, GLCCI1, SNX13, PPAN-P2RY11, PPAN, C3P1, ZNF90, TYK2, CDC37, ZNF506, FRMD6-AS1, RBAKDN, RTRAF, MAP4K5, RBAK-RBAKDN, RBAK, RNF216P1, PDE4A, MAP2K7, PYGL,
CCDC159, TRIM9, KANK2, CDKN2D, MIR1238, ATG4D, KRI1, S1PR5, ERO1A, NID2, MIR638, C19orf38, CARM1, PNPLA6, BMP4, MIR5580, TSPAN13, ZNF414, MRPL4, PRAM1, ICAM1, COL5A3, ANGPTL6, FDX2, ZGLP1,
RAVER1, CYP4F2, OR7G3, OR7G1, MIR548Y, FBXL12, ZNF846, ADAMTS10, ZNF812P, UBL5, PIN1, OR7E24, ZNF559-ZNF177, ZNF559, ZNF699, ZNF177, OR7D4, ZNF561, ZNF561-AS1, GRM5, ZNF562, ZNF266, OR7D2, MBD3L1, ZNF426,
MUC16, ATL1, OR1M1, OR7G2, BRAT1, MIR4648, LFNG, AMZ1, RPS28, NDUFA7, SEC23A, GEMIN2, CD320, ZNF558, ACTL9, OR2Z1, AP1M2, GNG2, RPL10L, SPC24, TSPAN16, DOCK6, PNN, MIR4748, MIR1270,
ZNF486, QTRT1, SLC44A2, CNIH1, CGRRF1, GMFB, CDKN3, ZNF493, LINC00664, LOC641367, ZNF100, ICA1, MARCHF2, FSCB, RAB11B, MIR4999, ANGPTL4, RAB11B-AS1, HNRNPM, ICAM4, ICAM5, ZNF121, ZNF430, ZNF560, SAV1,
MIR4656, AP5Z1, PAPOLB, RADIL, GATAD2A, TTYH3, CHST12, TRAPPC6B, CRPPA-AS1, PHF14, SNORD127, KIAA0586, PSMA3, TIMM9, DACT1, TOMM20L, DDHD1, ZNF85, STYX, PSMC6, MIA2, DHRS7, L3HYPDH, GPR135, ZNF714,
ZNF431, ILF3-DT, DNM2, LOC100288846, LINC00520, TBPL2, SOCS4, WDHD1, MAPK1IP1L, FBXO34, ZNF708, DLGAP5, KANK3, ICAM3, OLFM2, MYO1F, LGALS3, PROX2, FCF1, DLST, YLPM1, RPS6KL1, AREL1, FOS, PGF,
LINC01220, TMED10, NEK9, JDP2, RNF216-IT1, ACOT6, PNMA1, ACOT4, DNAL1, MMD2, GNA12, BZW2, NIN, ZNF626, EAPP, ARID4A, ACTR10, SIX1, ISCA2, NPC2, MIR4709, ZNF410, ENTPD5, PTGR2, NUMB,
SIX6, C14orf39, CCDC175, JKAMP, ZNF43, ZC2HC1C, EIF2B2, MLH3, ACYP1, KTN1-AS1, KTN1, CLEC14A, SSTR1, RPL13AP3, MIR4308, ZNF738, PSEN1, NAA30, AP5M1, CCDC198, COL28A1, RIOX1, ACTB, GPR137C, GPATCH2L,
FSCN1, FOXK1, FRMD6-AS2, ELFN1, TMEM260, PSMA3-AS1, SIX4, TRMT5, FBXL18, MIR589, CDC50B, FKBP3, DORIP1, BBOF1, ALDH6A1, PCSK5, PCNX4, CFL2

Set: KMRC20
cell line derived from kidney (Cancer Cell Line Encyclopedia)
